Set: PPP1CA
Species: Homo sapiens
Database: Enrichr library Phosphatase Substrates from DEPOD
Set type: substrates of a phosphatase
Resource: http://www.koehn.embl.de/depod/

Genes (46):
- AURKA (aurora kinase A)
- BRCA1 (BRCA1 DNA repair associated)
- EIF2AK2 (eukaryotic translation initiation factor 2 alpha kinase 2)
- MAPT (microtubule associated protein tau)
- CAMK2A (calcium/calmodulin dependent protein kinase II alpha)
- IKZF1 (IKAROS family zinc finger 1)
- RB1 (RB transcriptional corepressor 1)
- CEP250 (centrosomal protein 250)
- H2AX (H2A.X variant histone)
- AHCYL1 (adenosylhomocysteinase like 1)
- PTK2 (protein tyrosine kinase 2)
- C16orf82 (chromosome 16 open reading frame 82)
- CAMK2G (calcium/calmodulin dependent protein kinase II gamma)
- RAF1 (Raf-1 proto-oncogene, serine/threonine kinase)
- TP53 (tumor protein p53)
- PKD1 (polycystin 1, transient receptor potential channel interacting)
- EIF2S1 (eukaryotic translation initiation factor 2 subunit alpha)
- MBP (myelin basic protein)
- CDC25C (cell division cycle 25C)
- TNNI3 (troponin I3, cardiac type)
- GAD2 (glutamate decarboxylase 2)
- SMO (smoothened, frizzled class receptor)
- BAD (BCL2 associated agonist of cell death)
- AXIN1 (axin 1)
- PRKCA (protein kinase C alpha)
- PTPN7 (protein tyrosine phosphatase non-receptor type 7)
- GAD1 (glutamate decarboxylase 1)
- PPP1CA (protein phosphatase 1 catalytic subunit alpha)
- CASP9 (caspase 9)
- RYR1 (ryanodine receptor 1)
- POLD3 (DNA polymerase delta 3, accessory subunit)
- CSNK1E (casein kinase 1 epsilon)
- STK3 (serine/threonine kinase 3)
- LMNB1 (lamin B1)
- CAD (carbamoyl-phosphate synthetase 2, aspartate transcarbamylase, and dihydroorotase)
- PRKCB (protein kinase C beta)
- ATM (ATM serine/threonine kinase)
- AKT1 (AKT serine/threonine kinase 1)
- NOS3 (nitric oxide synthase 3)
- STK4 (serine/threonine kinase 4)
- NCOR1 (nuclear receptor corepressor 1)
- RIPK4 (receptor interacting serine/threonine kinase 4)
- H3C1 (H3 clustered histone 1)
- CASP2 (caspase 2)
- PARD3 (par-3 family cell polarity regulator)
- CDK9 (cyclin dependent kinase 9)
